gametophyte
Homo sapiens, Harmonizome dataset TISSUES Text-mining Tissue Protein Expression Evidence Scores

The individual or generation of a plant exhibiting alternation of generations that bears sex organs. (BRENDA Tissue and Enzyme Source Ontology, BTO_0000495)

Set type: tissue
Association: protein-tissue associations from automated text-mining of biomedical literature
Measurement: association by text-mining

Genes (239):
ANAPC13, MZT1, SPTSSA, ADH1A, AGPS, GUSB, ANAPC4, CDC26, GNL2, SNRK, CLP1, RSPH6A, POP5, PRPF19, GNL1, SF3B3, RSPH4A, EFTUD2, TUBD1, FRRS1, ETFA, MYB, ATP6V0B, RPP30, SPTSSB,
SAMHD1, RPL15, NEO1, ADH5, LSM4, PTDSS1, RBBP9, EEF1A1, BFSP2, PDCD11, EIF4A3, EEF1A1P6, RPL10, RPS15A, MATK, ABI3, TUBA1A, API5, AP1M1, RPA1, NIPA1, CSMD1, RPS8, STPG1, DBF4,
SEC24B, CPSF3, EXOC7, PIGG, SMARCA1, DNAJC22, RPS16, AGL, SLK, CACNA1B, GOT1L1, PGM2, PIKFYVE, ARG2, DDX47, IDH2, DPP10, VILL, USP1, IDH1, BUB3, DGAT2L6, RPS14, CDC16, ACTR2,
DICER1, POLD1, GLRA2, USP2, TBPL1, PIWIL1, HTATIP2, VPS11, NOB1, INCENP, FA2H, NALF2, GANAB, LIN7A, TRIM47, CHMP2A, COPS2, HMGA1, CLPP, CNOT1, COL11A1, NDUFAB1, BAIAP2, SLC25A18, NLN,
TPI1, GLUD2, GPT2, PYGB, PYGL, HMX2, DNAH8, PSMD4, PYGM, ARG1, SEC24A, SRM, PPCS, PDP1, YARS1, GANC, CHIA, NR1D1, TADA3, FLAD1, PGM3, MTR, LOX, ABCB6, GAPDH,
METTL13, GLUD1, TUB, NAGLU, USP9X, MRS2, IL4I1, HM13, ERG, SYCN, HK1, MNX1, GPR15, ADH4, TP53INP1, HMGA2, GPT, TAF8, CYP4V2, H3-7, H3-3B, H3-3A, CAT, GSTM1, SRSF2,
ADH1B, ATP12A, BECN1, ATP4A, ME3, TERF1, CSNK2A1, CALR, CR2, BUB1B, ASNS, AURKA, GZMM, CD226, GREM2, CSTB, ISG15, CALM3, CALM2, CALM1, FBN2, DDX19B, CYP20A1, ATN1, DNMT3B,
ACP3, H2BC26, H2BC18, H2BC9, H2BC5, H2BC1, AOX1, GPAT4, CARS1, GOLPH3, UBE2S, PRDX6, H2BC7, H2BC4, XPO1, EN1, KLHL27, MCM7, AXIN2, SOD2, LAP3, MEA1, UBE2K, UBE2H, PKLR,
CASP6, CNTN2, PCK2, ADK, NLE1, PNPLA2, ARPC3, MMUT, PI3, GAA, CNOT2, ADSL, SCD, PSPC1, ENO1, MFGE8, CDSN, CTSA, CSN1S1, PSPH, MGAM, NOTCH1, FER, PCK1, PFKM,
SDF4, SPARC, ACO2, PFN1, TMBIM6, FBLL1, G6PD, PKM, H2AX, RAD51, TAP1, PPP1R12A, PPARA, OAT
